Organism: Mus musculus
Source: Gene Ontology annotations
Aspect: biological process
Evidence codes: IEA electronic annotation; IMP mutant phenotype; ISO sequence orthology

Genes annotated directly (4):
- Krt8 (keratin 8): involved in, ISO
- Ntrk1 (neurotrophic tyrosine kinase, receptor, type 1): involved in, IEA
- Atp2b4 (ATPase, Ca++ transporting, plasma membrane 4): involved in, IEA; ISO
- Lrrc25 (leucine rich repeat containing 25): acts upstream of or within, IMP PMID:30340835

Further genes annotated to more specific terms (3):
Pik3ca Pkd2 Plec

GO term: response to hydrostatic pressure
Any process that results in a change in state or activity of a cell or an organism (in terms of movement, secretion, enzyme production, gene expression, etc.) as a result of a hydrostatic pressure stimulus. Hydrostatic pressure is the force acting on an object in a system where the fluid is at rest (as opposed to moving). The weight of the fluid above the object creates pressure on it.
Identifier: GO:0051599
Synonyms: response to static fluid pressure
Parent terms: is a response to stress; is a response to water
Child terms with annotated genes: cellular response to hydrostatic pressure (3)
